drug dependence
Mus musculus, Alliance of Genome Resources disease annotations

A substance dependence that involves the continued use of drugs despite problems related to use of the substance.

Identifier: DOID:9974
Synonyms: drug addiction
Parent terms: is a substance dependence
Child terms with annotated genes: opiate dependence (113); cocaine dependence (65); hallucinogen dependence (7)
Evidence codes: IEA electronic annotation

Associated genes (22):
- Abcb1a (ATP-binding cassette, sub-family B member 1A): implicated via orthology, IEA based on ABCB1 (Hsa)
- Abcb1b (ATP-binding cassette, sub-family B member 1B): implicated via orthology, IEA based on ABCB1 (Hsa)
- Ache (acetylcholinesterase): implicated via orthology, IEA based on ACHE (Hsa)
- Ankk1 (ankyrin repeat and kinase domain containing 1): implicated via orthology, IEA based on ANKK1 (Hsa)
- Comt (catechol-O-methyltransferase): implicated via orthology, IEA based on COMT (Hsa)
- Creb1 (cAMP responsive element binding protein 1): marker via orthology, IEA based on Creb1 (Rno)
- Cyp2b10 (cytochrome P450, family 2, subfamily b, polypeptide 10): implicated via orthology, IEA based on CYP2B6 (Hsa)
- Cyp2b13 (cytochrome P450, family 2, subfamily b, polypeptide 13): implicated via orthology, IEA based on CYP2B6 (Hsa)
- Cyp2b19 (cytochrome P450, family 2, subfamily b, polypeptide 19): implicated via orthology, IEA based on CYP2B6 (Hsa)
- Cyp2b23 (cytochrome P450, family 2, subfamily b, polypeptide 23): implicated via orthology, IEA based on CYP2B6 (Hsa)
- Cyp2b9 (cytochrome P450, family 2, subfamily b, polypeptide 9): implicated via orthology, IEA based on CYP2B6 (Hsa)
- Cyp2d10 (cytochrome P450, family 2, subfamily d, polypeptide 10): implicated via orthology, IEA based on CYP2D6 (Hsa)
- Cyp2d11 (cytochrome P450, family 2, subfamily d, polypeptide 11): implicated via orthology, IEA based on CYP2D6 (Hsa)
- Cyp2d12 (cytochrome P450, family 2, subfamily d, polypeptide 12): implicated via orthology, IEA based on CYP2D6 (Hsa)
- Cyp2d22 (cytochrome P450, family 2, subfamily d, polypeptide 22): implicated via orthology, IEA based on CYP2D6 (Hsa)
- Cyp2d26 (cytochrome P450, family 2, subfamily d, polypeptide 26): implicated via orthology, IEA based on CYP2D6 (Hsa)
- Cyp2d34 (cytochrome P450, family 2, subfamily d, polypeptide 34): implicated via orthology, IEA based on CYP2D6 (Hsa)
- Cyp2d40 (cytochrome P450, family 2, subfamily d, polypeptide 40): implicated via orthology, IEA based on CYP2D6 (Hsa)
- Cyp2d9 (cytochrome P450, family 2, subfamily d, polypeptide 9): implicated via orthology, IEA based on CYP2D6 (Hsa)
- Ncam1 (neural cell adhesion molecule 1): implicated via orthology, IEA based on NCAM1 (Hsa)
- Oprm1 (opioid receptor, mu 1): implicated via orthology, IEA based on OPRM1 (Hsa)
- Ttc12 (tetratricopeptide repeat domain 12): implicated via orthology, IEA based on TTC12 (Hsa)

Further genes annotated to more specific terms (132):
- Nr3c1 (nuclear receptor subfamily 3, group C, member 1)
- Npsr1 (neuropeptide S receptor 1)
- Dbi (diazepam binding inhibitor)
- Trpv1 (transient receptor potential cation channel, subfamily V, member 1)
- Napepld (N-acyl phosphatidylethanolamine phospholipase D)
- Gria1 (glutamate receptor, ionotropic, AMPA1 (alpha 1))
- Aldh2 (aldehyde dehydrogenase 2, mitochondrial)
- Per2 (period circadian clock 2)
- Cyp2c50 (cytochrome P450, family 2, subfamily c, polypeptide 50)
- Gabra2 (gamma-aminobutyric acid type A receptor subunit alpha 2)
- Manea (mannosidase, endo-alpha)
- Grin2a (glutamate receptor, ionotropic, NMDA2A (epsilon 1))
- Galr1 (galanin receptor 1)
- Gabrg2 (gamma-aminobutyric acid type A receptor, subunit gamma 2)
- Il6 (interleukin 6)
- Chrna3 (cholinergic receptor, nicotinic, alpha polypeptide 3)
- Srcin1 (SRC kinase signaling inhibitor 1)
- Nsf (N-ethylmaleimide sensitive fusion protein)
- C9 (complement component 9)
- Crhbp (corticotropin releasing hormone binding protein)
- Cyp2c37 (cytochrome P450, family 2. subfamily c, polypeptide 37)
- Fas (Fas cell surface death receptor)
- Gabrb3 (GABRB3, gamma-aminobutyric acid type A receptor subunit beta 3)
- Dagla (diacylglycerol lipase, alpha)
- Gstp1 (glutathione S-transferase, pi 1)
- Mc4r (melanocortin 4 receptor)
- Gria2 (glutamate receptor, ionotropic, AMPA2 (alpha 2))
- Rabep2 (rabaptin, RAB GTPase binding effector protein 2)
- Dlg4 (discs large MAGUK scaffold protein 4)
- Atp2b1 (ATPase, Ca++ transporting, plasma membrane 1)
- Slc6a3 (solute carrier family 6 (neurotransmitter transporter, dopamine), member 3)
- Smad3 (SMAD family member 3)
- Fos (Fos proto-oncogene, AP-1 transcription factor subunit)
- Mgll (monoglyceride lipase)
- Avp (arginine vasopressin)
- Ntrk2 (neurotrophic tyrosine kinase, receptor, type 2)
- Crp (C-reactive protein, pentraxin-related)
- Tph1 (tryptophan hydroxylase 1)
- Klhl5 (kelch-like 5)
- Vegfa (vascular endothelial growth factor A)
- Cnr2 (cannabinoid receptor 2)
- Mapk1 (mitogen-activated protein kinase 1)
- Gabbr1 (gamma-aminobutyric acid type B receptor subunit 1)
- Ttc9 (tetratricopeptide repeat domain 9)
- Adra2a (adrenergic receptor, alpha 2a)
- Gabrd (gamma-aminobutyric acid (GABA) A receptor, subunit delta)
- Htr2c (5-hydroxytryptamine (serotonin) receptor 2C)
- Htr3a (5-hydroxytryptamine (serotonin) receptor 3A)
- Faah (fatty acid amide hydrolase)
- C3 (complement component 3)
- Drd3 (dopamine receptor D3)
- Fkbp5 (FK506 binding protein 5)
- Bax (BCL2-associated X protein)
- Bmper (BMP-binding endothelial regulator)
- Gad2 (glutamic acid decarboxylase 2)
- Egr1 (early growth response 1)
- Cartpt (CART prepropeptide)
- Gstp3 (glutathione S-transferase pi 3)
- Grin2b (glutamate receptor, ionotropic, NMDA2B (epsilon 2))
- Smarca4 (SWI/SNF related, matrix associated, actin dependent regulator of chromatin, subfamily a, member 4)
- Crhr1 (corticotropin releasing hormone receptor 1)
- Camk4 (calcium/calmodulin-dependent protein kinase IV)
- Th (tyrosine hydroxylase)
- Lrrc7 (leucine rich repeat containing 7)
- Sirt1 (sirtuin 1)
- Grk6 (G protein-coupled receptor kinase 6)
- Gal (galanin and GMAP prepropeptide)
- Pnoc (prepronociceptin)
- Cyp2c38 (cytochrome P450, family 2, subfamily c, polypeptide 38)
- Chrnb3 (cholinergic receptor, nicotinic, beta polypeptide 3)
- Tph2 (tryptophan hydroxylase 2)
- Mapk3 (mitogen-activated protein kinase 3)
- Gdnf (glial cell line derived neurotrophic factor)
- Crh (corticotropin releasing hormone)
- Bche (butyrylcholinesterase)
- Grm2 (glutamate receptor, metabotropic 2)
- Acvr2a (activin receptor IIA)
- Grm5 (glutamate receptor, metabotropic 5)
- Penk (preproenkephalin)
- Abat (4-aminobutyrate aminotransferase)
- Cyp2c29 (cytochrome P450, family 2, subfamily c, polypeptide 29)
- Sirt2 (sirtuin 2)
- Nrg1 (neuregulin 1)
- Prmt6 (protein arginine N-methyltransferase 6)
- Prl (prolactin)
- Nav3 (neuron navigator 3)
- Hcrt (hypocretin)
- Arc (activity regulated cytoskeletal-associated protein)
- Npy2r (neuropeptide Y receptor Y2)
- Tnf (tumor necrosis factor)
- Drd4 (dopamine receptor D4)
- Drd2 (dopamine receptor D2)
- Pomc (pro-opiomelanocortin-alpha)
- Ngf (nerve growth factor)
- Homer1 (homer scaffolding protein 1)
- Cnr1 (cannabinoid receptor 1)
- Ntsr1 (neurotensin receptor 1)
- Oprd1 (opioid receptor, delta 1)
- Tenm3 (teneurin transmembrane protein 3)
- Drd1 (dopamine receptor D1)
- Homer2 (homer scaffolding protein 2)
- Npy5r (neuropeptide Y receptor Y5)
- Gad1 (glutamate decarboxylase 1)
- Ppbp (pro-platelet basic protein)
- Gstp2 (glutathione S-transferase, pi 2)
- Chrm5 (cholinergic receptor, muscarinic 5)
- Nps (neuropeptide S)
- Gria3 (glutamate receptor, ionotropic, AMPA3 (alpha 3))
- Ago2 (argonaute RISC catalytic subunit 2)
- Oprk1 (opioid receptor, kappa 1)
- Adra1a (adrenergic receptor, alpha 1a)
- Ccser1 (coiled-coil serine rich 1)
- Akt1 (Akt serine/threonine kinase 1)
- Bcl2 (B cell leukemia/lymphoma 2)
- Nr3c2 (nuclear receptor subfamily 3, group C, member 2)
- Tacr3 (tachykinin receptor 3)
- Ap2m1 (adaptor-related protein complex 2, mu 1 subunit)
- Chrm2 (cholinergic receptor, muscarinic 2, cardiac)
- Ctnnb1 (catenin beta 1)
- Fadd (Fas associated via death domain)
- Kcnj6 (potassium inwardly-rectifying channel, subfamily J, member 6)
- Arrb2 (arrestin, beta 2)
- Cyp2c39 (cytochrome P450, family 2, subfamily c, polypeptide 39)
- Slc1a2 (solute carrier family 1 (glial high affinity glutamate transporter), member 2)
- Pdyn (prodynorphin)
- Npy1r (neuropeptide Y receptor Y1)
- Grin1 (glutamate receptor, ionotropic, NMDA1 (zeta 1))
- Htr2a (5-hydroxytryptamine (serotonin) receptor 2A)
- Bdnf (brain derived neurotrophic factor)
- Grk2 (G protein-coupled receptor kinase 2)
- Fosb (Fos B proto-oncogene, AP-1 transcription factor subunit)
- Oprl1 (opioid receptor-like 1)
